# lung vascular element

Organism: Mus musculus
Source: Alliance of Genome Resources curated wild-type expression
Aspect: anatomical structure

Genes expressed here (133):
- Jag2 (jagged 2): (TS20, RNA in situ) PMID:31631837; (TS26, RNA in situ) PMID:31631837; 1 more
- F8 (coagulation factor VIII): (TS19, immunohistochemistry) PMID:8937744; (TS20, immunohistochemistry) PMID:8937744
- Smad9 (SMAD family member 9): (TS28, immunohistochemistry) PMID:17823941
- Foxf1 (forkhead box F1): (TS28, RNA in situ) PMID:9486531; (TS20, RNA in situ) PMID:27166834
- Matr3 (matrin 3): (TS27, immunohistochemistry) PMID:25574029
- Col1a1 (collagen, type I, alpha 1): (TS25, immunohistochemistry) PMID:18639653
- Procr (protein C receptor, endothelial): (TS28, immunohistochemistry) PMID:12195698
- Dab2ip (disabled 2 interacting protein): (TS28, immunohistochemistry) PMID:19033661
- Ceacam1 (CEA cell adhesion molecule 1): (TS26, RNA in situ) PMID:2133556
- Fosb (Fos B proto-oncogene, AP-1 transcription factor subunit): (TS25, immunohistochemistry) PMID:8668344
- Pdgfra (platelet derived growth factor receptor, alpha polypeptide): (TS25, RNA in situ) PMID:9374392; (TS27, RNA in situ) PMID:9374392; 1 more
- Cxcr4 (C-X-C motif chemokine receptor 4): (TS26, RNA in situ) PMID:36239312
- Ccn2 (cellular communication network factor 2): (TS28, RNA in situ) PMID:12712324; (TS26, RNA in situ) PMID:12712324; 2 more
- Ephb1 (Eph receptor B1): (TS21, immunohistochemistry) PMID:23649798
- Icam2 (intercellular adhesion molecule 2): (TS20, immunohistochemistry) PMID:8937744
- Fstl1 (follistatin-like 1): (TS25, RNA in situ) PMID:17129766; (TS22, RNA in situ) PMID:17129766
- Tmem204 (transmembrane protein 204): (TS24, RNA in situ) PMID:20439428
- Sema3a (sema domain, immunoglobulin domain (Ig), short basic domain, secreted, (semaphorin) 3A): (TS26, immunohistochemistry) PMID:11025205
- Gpx3 (glutathione peroxidase 3): (TS28, immunohistochemistry) PMID:22326323; (TS24, RNA in situ) PMID:9508085; 1 more
- Ascl1 (achaete-scute family bHLH transcription factor 1): (TS22, RNA in situ) PMID:31631837
- Tgfb1 (transforming growth factor, beta 1): (TS26, immunohistochemistry) PMID:2209468; (TS22, immunohistochemistry) PMID:9724050
- Jag1 (jagged 1): (TS21, RNA in situ) PMID:31631837; (TS21, RNA in situ) PMID:11044610; 5 more
- Tgm2 (transglutaminase 2, C polypeptide): (TS26, immunohistochemistry) PMID:31107524
- Ctsh (cathepsin H): (TS28, immunohistochemistry) PMID:17500053
- B3galt2 (UDP-Gal:betaGlcNAc beta 1,3-galactosyltransferase, polypeptide 2): (TS28, knock-in reporter)
- Retnla (resistin like alpha): (TS27, immunohistochemistry) PMID:15117738
- Notch1 (notch 1): (TS21, immunohistochemistry) PMID:17685488
- Atp1a1 (ATPase, Na+/K+ transporting, alpha 1 polypeptide): (TS22, RNA in situ) PMID:7573462
- Tie1 (tyrosine kinase with immunoglobulin-like and EGF-like domains 1): (TS20, RNA in situ) PMID:7647376; (TS20, RNA in situ) PMID:1384789; 3 more
- Adamts6 (ADAM metallopeptidase with thrombospondin type 1 motif 6): (TS26, RNA in situ) PMID:41399538
- Sulf1 (sulfatase 1): (TS28, RNA in situ) PMID:17593974
- Vegfa (vascular endothelial growth factor A): (TS28, immunohistochemistry) PMID:10813585; (TS27, immunohistochemistry) PMID:10813585
- Smad5 (SMAD family member 5): (TS28, immunohistochemistry) PMID:17823941
- Ptprm (protein tyrosine phosphatase receptor type M): (TS22, RNA in situ) PMID:9510027; (TS26, RNA in situ) PMID:9510027
- Adgrg6 (adhesion G protein-coupled receptor G6): (TS28, knock-in reporter) PMID:31215653
- Lpl (lipoprotein lipase): (TS23, immunohistochemistry) PMID:21059267; (TS27, immunohistochemistry) PMID:21059267; 5 more
- Tgfbr1 (transforming growth factor, beta receptor I): (TS28, immunohistochemistry) PMID:18095342; (TS22, immunohistochemistry) PMID:9879710
- Cd2ap (CD2-associated protein): (TS25, immunohistochemistry) PMID:18177421
- Gja5 (gap junction protein, alpha 5): (TS24, RNA in situ) PMID:7771689; (TS22, RNA in situ) PMID:7771689; 3 more
- Vwf (Von Willebrand factor): (TS27, immunohistochemistry) PMID:10359181; (TS20, immunohistochemistry) PMID:10359181; 4 more
- Smad2 (SMAD family member 2): (TS28, immunohistochemistry) PMID:18095342
- Gpx4 (glutathione peroxidase 4): (TS28, immunohistochemistry) PMID:22326323; (TS27, immunohistochemistry) PMID:22326323
- Ephb4 (Eph receptor B4): (TS23, knock-in reporter) PMID:23649798
- Nid1 (nidogen 1): (TS22, immunohistochemistry) PMID:7925005
- Nrg1 (neuregulin 1): (TS26, RNA in situ) PMID:36239312
- Apoc2 (apolipoprotein C2): (TS26, RNA in situ) PMID:21059267; (TS25, RNA in situ) PMID:21059267; 1 more
- Angpt2 (angiopoietin 2): (TS27, immunohistochemistry) PMID:18836739
- Csrp2 (cysteine and glycine-rich protein 2): (TS23, RNA in situ) PMID:9815145
- Cd34 (CD34 antigen): (TS27, immunohistochemistry) PMID:22917924; (TS22, RNA in situ) PMID:7538181; 4 more
- Sgk1 (serum/glucocorticoid regulated kinase 1): (TS15, RNA in situ) PMID:14613977
- Erg (ETS transcription factor): (TS22, immunohistochemistry) PMID:21060730; (TS28, immunohistochemistry) PMID:21060730; 2 more
- Cd248 (CD248 antigen, endosialin): (TS27, knock-in reporter) PMID:21402174
- Acta2 (actin alpha 2, smooth muscle, aorta): (TS27, immunohistochemistry) PMID:9374392; (TS27, immunohistochemistry) PMID:30348760; 17 more
- Csrp1 (cysteine and glycine-rich protein 1): (TS23, RNA in situ) PMID:9815145
- Timeless (timeless circadian clock 1): (TS26, immunohistochemistry) PMID:12950082
- Dll4 (delta like canonical Notch ligand 4): (TS28, RNA in situ) PMID:10837024
- Nid2 (nidogen 2): (TS22, RNA in situ) PMID:12243745
- Itga6 (integrin alpha 6): (TS20, immunohistochemistry) PMID:8937744; (TS16, immunohistochemistry) PMID:8937744; 1 more
- Alox12 (arachidonate 12-lipoxygenase): (TS23, RNA in situ) PMID:36239312
- Aplnr (apelin receptor): (TS26, RNA in situ) PMID:36239312
- Col1a2 (collagen, type I, alpha 2): (TS25, immunohistochemistry) PMID:18639653
- Pdgfrb (platelet derived growth factor receptor, beta polypeptide): (TS22, RNA in situ) PMID:9374392
- Plvap (plasmalemma vesicle associated protein): (TS19, immunohistochemistry) PMID:22025255; (TS23, immunohistochemistry) PMID:22025255; 2 more
- Smad4 (SMAD family member 4): (TS28, immunohistochemistry) PMID:17823941
- Limk2 (LIM domain kinase 2): (TS28, immunohistochemistry) PMID:16399995
- Egfl7 (EGF-like domain 7): (TS21, RNA in situ) PMID:14592969
- Casp3 (caspase 3): (TS27, immunohistochemistry) PMID:19710174
- Hnrnph1 (heterogeneous nuclear ribonucleoprotein H1): (TS28, immunohistochemistry) PMID:11404082
- Ostf1 (osteoclast stimulating factor 1): (TS28, knock-in reporter) PMID:28936620; (TS23, knock-in reporter) PMID:28936620
- Adm (adrenomedullin): (TS22, immunohistochemistry) PMID:9724050
- Mmab (methylmalonic aciduria (cobalamin deficiency) cblB type homolog (human)): (TS20, RNA in situ) PMID:23022071
- Apoa1 (apolipoprotein A-I): (TS23, immunohistochemistry) PMID:21756353; (TS25, immunohistochemistry) PMID:21756353
- Gpihbp1 (GPI-anchored HDL-binding protein 1): (TS26, RNA in situ) PMID:36239312
- Slc8a1 (solute carrier family 8 (sodium/calcium exchanger), member 1): (TS28, knock-in reporter) PMID:11344090
- Eln (elastin): (TS23, immunohistochemistry) PMID:36239312; (TS26, immunohistochemistry) PMID:36239312; 4 more
- Cav1 (caveolin 1, caveolae protein): (TS20, immunohistochemistry) PMID:11748292; (TS28, immunohistochemistry) PMID:11748292; 3 more
- Gkn3 (gastrokine 3): (TS26, RNA in situ) PMID:36239312; (TS23, RNA in situ) PMID:36239312
- Adgrl4 (adhesion G protein-coupled receptor L4): (TS26, knock-in reporter) PMID:28806758
- Pecam1 (platelet/endothelial cell adhesion molecule 1): (TS21, immunohistochemistry) PMID:23649798; (TS21, immunohistochemistry) PMID:20727874; 47 more
- Tgfb2 (transforming growth factor, beta 2): (TS25, immunohistochemistry) PMID:1955457
- Itga4 (integrin alpha 4): (TS23, immunohistochemistry) PMID:7526952
- Tal1 (T cell acute lymphocytic leukemia 1): (TS21, immunohistochemistry) PMID:8118024; (TS23, immunohistochemistry) PMID:8118024
- Tgfb3 (transforming growth factor, beta 3): (TS25, immunohistochemistry) PMID:1955457
- Apoa2 (apolipoprotein A-II): (TS25, immunohistochemistry) PMID:21756353; (TS26, immunohistochemistry) PMID:21756353; 1 more
- Mmaa (methylmalonic aciduria (cobalamin deficiency) type A): (TS20, RNA in situ) PMID:23022071
- Lpar4 (lysophosphatidic acid receptor 4): (TS20, RNA in situ) PMID:20713964; (TS26, RNA in situ) PMID:20713964
- Gata6 (GATA binding protein 6): (TS24, RNA in situ) PMID:24939938
- Nrp1 (neuropilin 1): (TS19, immunohistochemistry) PMID:22025255; (TS23, RNA in situ) PMID:11442635; 4 more
- Gtf2i (general transcription factor II I): (TS24, immunohistochemistry) PMID:20642858; (TS20, immunohistochemistry) PMID:20642858; 2 more
- Sox17 (SRY (sex determining region Y)-box 17): (TS26, knock-in reporter) PMID:24418654; (TS22, immunohistochemistry) PMID:24418654; 2 more
- Bmp4 (bone morphogenetic protein 4): (TS23, knock-in reporter) PMID:36825302
- Tgfbr2 (transforming growth factor, beta receptor II): (TS22, immunohistochemistry) PMID:9879710; (TS28, immunohistochemistry) PMID:18095342
- Sdcbp (syndecan binding protein): (TS22, immunohistochemistry) PMID:23180153; (TS26, immunohistochemistry) PMID:23180153; 1 more
- Ppp3r1 (protein phosphatase 3, regulatory subunit B, alpha isoform (calcineurin B, type I)): (TS28, immunohistochemistry) PMID:15173172
- Col15a1 (collagen, type XV, alpha 1): (TS27, immunohistochemistry) PMID:11827796; (TS28, immunohistochemistry) PMID:11827796; 3 more
- Smad3 (SMAD family member 3): (TS28, immunohistochemistry) PMID:18095342
- Atoh8 (atonal bHLH transcription factor 8): (TS24, knock-in reporter) PMID:23836893
- Sparcl1 (SPARC-like 1): (TS28, RNA in situ) PMID:9199668; (TS27, immunohistochemistry) PMID:40118055; 2 more
- Tek (TEK receptor tyrosine kinase): (TS22, RNA in situ) PMID:7647376; (TS20, RNA in situ) PMID:7647376; 5 more
- Apoh (apolipoprotein H): (TS24, immunohistochemistry) PMID:21756353; (TS25, immunohistochemistry) PMID:21756353; 1 more
- Cxcl12 (C-X-C motif chemokine ligand 12): (TS26, RNA in situ) PMID:40118055; (TS26, RNA in situ) PMID:36239312; 5 more
- Vegfb (vascular endothelial growth factor B): (TS23, RNA in situ) PMID:10340753; (TS23, immunohistochemistry) PMID:10340753; 3 more
- Atp1b1 (ATPase, Na+/K+ transporting, beta 1 polypeptide): (TS22, RNA in situ) PMID:7573462
- Cyp21a1 (cytochrome P450, family 21, subfamily a, polypeptide 1): (TS28, RNA in situ) PMID:28216153; (TS27, RNA in situ) PMID:28216153; 2 more
- Pkd1 (polycystin 1, transient receptor potential channel interacting): (TS28, knock-in reporter) PMID:11593033
- Ace2 (angiotensin converting enzyme 2): (TS28, immunohistochemistry) PMID:17340620
- Itgb5 (integrin beta 5): (TS24, RNA in situ) PMID:11936189
- Fbn1 (fibrillin 1): (TS23, immunohistochemistry) PMID:36825302
- Gata2 (GATA binding protein 2): (TS28, knock-in reporter) PMID:16461905
- Prkn (parkin RBR E3 ubiquitin protein ligase): (TS24, immunohistochemistry) PMID:11675120
- Dll1 (delta like canonical Notch ligand 1): (TS28, knock-in reporter) PMID:11044610
- Ackr3 (atypical chemokine receptor 3): (TS26, RNA in situ) PMID:36239312
- Fn1 (fibronectin 1): (TS23, immunohistochemistry) PMID:8937746; (TS23, immunohistochemistry) PMID:7526952; 1 more
- Ptprb (protein tyrosine phosphatase receptor type B): (TS28, knock-in reporter) PMID:17360632
- Apln (apelin): (TS26, RNA in situ) PMID:36239312
- Thbd (thrombomodulin): (TS23, immunohistochemistry) PMID:28306049; (TS28, immunohistochemistry) PMID:28306049; 6 more
- Aoc3 (amine oxidase, copper containing 3): (TS25, immunohistochemistry) PMID:18729210
- Emcn (endomucin): (TS20, immunohistochemistry) PMID:24418654; (TS22, immunohistochemistry) PMID:24418654; 5 more
- Mmut (methylmalonyl-Coenzyme A mutase): (TS20, RNA in situ) PMID:23022071
- Vezf1 (vascular endothelial zinc finger 1): (TS21, RNA in situ) PMID:9986727
- Bmpr2 (bone morphogenetic protein receptor type 2): (TS28, immunohistochemistry) PMID:17823941
- Gpx1 (glutathione peroxidase 1): (TS28, immunohistochemistry) PMID:22326323; (TS27, immunohistochemistry) PMID:22326323
- Tmem100 (transmembrane protein 100): (TS28, knock-in reporter) PMID:25538155; (TS27, knock-in reporter) PMID:25538155; 1 more
- Kdr (kinase insert domain protein receptor): (TS20, RNA in situ) PMID:18323533; (TS20, RNA in situ) PMID:7647376; 12 more
- Smad1 (SMAD family member 1): (TS28, immunohistochemistry) PMID:17823941
- Ccn5 (cellular communication network factor 5): (TS24, immunohistochemistry) PMID:18481203
- Gata6os (GATA binding protein 6, opposite strand): (TS24, RNA in situ) PMID:24939938
- Edn1 (endothelin 1): (TS19, RNA in situ) PMID:8575440; (TS20, RNA in situ) PMID:8575440; 3 more
- Vasn (vasorin): (TS22, knock-in reporter) PMID:22426063; (TS25, knock-in reporter) PMID:22426063
- Epas1 (endothelial PAS domain protein 1): (TS23, RNA in situ) PMID:9178256; (TS28, RNA in situ) PMID:9178256
- Icam1 (intercellular adhesion molecule 1): (TS28, immunohistochemistry) PMID:8937744; (TS27, immunohistochemistry) PMID:8937744
- Bcl2 (B cell leukemia/lymphoma 2): (TS26, immunohistochemistry) PMID:8030757
- Acvrl1 (activin A receptor, type II-like 1): (TS28, knock-in reporter) PMID:12970115; (TS26, knock-in reporter) PMID:12970115; 1 more

Further genes annotated to more specific terms (68):
Cnn1, Dhh, Pitx2, Gja4, Pdgfa, Fgf14, Bgn, Adamts1, Btg2, Prrx1, Adamtsl2, Aldh1a1, Fzd6, Pkd2, Tgfbi, Heyl, Kcnh2, Dcn, Dkk3, Hey2, Nos3, Tacc1, Ednra, Speg, Ltbp3,
Crabp1, Scube2, Ppp1r3b, Ctcf, Dkk1, Fgf8, Dkk2, Mapk3, Prox1, Adamts5, Ecscr, Fgf17, Tagln, Slit3, Lox, Lum, Carmn, Ttn, Mfap2, Popdc2, Crabp2, Vsnl1, Notch3, Lgr5, Flna,
Lmcd1, Sh3bgr, Ep300, Akr1c6, Hspg2, Pdlim7, Vcan, Tpcn1, Notch2, Plagl1, Mapk1, Tpcn2, Cryab, Kcne1, Nt5c3, Myh11, Fmod, Glmn

Identifier: EMAPA:32867
Parent terms: is a respiratory system vascular element; part of lung
Child terms with annotated genes: pulmonary artery (80); left lung vascular element (5); right lung vascular element (4); bronchial artery (3); pulmonary vein (18); lobar bronchus vascular element (2); lung rudiment vascular element (4)
